late-infantile/juvenile Krabbe disease
Homo sapiens, GenCC gene-disease validity submissions

Identifier: MONDO:0016090

Genes (1):
- GALC (galactosylceramidase): supportive (autosomal recessive, Orphanet) PMID:20301416 PMID:23319190
